# microtubule cytoskeleton

Organism: Homo sapiens
Source: Harmonizome dataset GO Cellular Component Annotations 2023
Set type: cellular component
Association: gene-cellular component associations from curated gene annotations
Measurement: association by literature curation

The part of the cytoskeleton (the internal framework of a cell) composed of microtubules and associated proteins. (Gene Ontology, GO_0015630)

Genes (343):
KIF7, CDC27, MARK1, EFHC2, KIF15, SPEF1, SPAST, CCT7, FSD1, CLTCL1, INCENP, ENKD1, AURKB, AURKC, TBCB, KIF11, MX2, TRIM55, CBX1, MAP2K2, KIF18A, CXCR2, SEPTIN6, SPAG6, APC,
CYLD, MAP4, MACF1, FES, TUBGCP3, KIF23, TUBA1C, ACTR1A, CRHBP, DNM1L, DCDC2C, KIF28P, CCNA1, PPP1R42, PPP2R1A, TAF1A, EHD2, KLHL4, ZBTB49, HEPACAM2, MID1, FER, TUBB6, AKNA, DCDC2B,
PSRC1, CCT3, KATNAL1, MARK4, KIF22, TBCA, CCT2, ANAPC5, SEPTIN2, SLAIN2, TUBA1A, TEKT1, KATNBL1, CCNB2, RUSC1, TPX2, CCT6A, MAP7, CCDC66, CDK5RAP2, SHMT2, CENPF, AGBL5, CCSAP, NISCH,
TPPP2, ANKRD53, NEDD9, EML1, KIF5C, BUB1B, DNM2, CLIC4, KCNAB2, HMMR, TBCD, GAPDH, CKAP5, TEKT4, KLF4, MAP1S, TTK, CDK16, NINL, SEPTIN12, TPPP, BCL2L10, SPRY2, BAG2, DPP9,
TUBGCP4, TEKT2, TAOK1, SAC3D1, MMS19, BIRC5, CHP1, KIF21A, KIF25, SEPTIN11, SEPTIN7, TTLL1, RASSF1, ESRRA, CDK2AP2, TUBG1, KIF1A, MAST2, CDC20, BEX4, SYBU, SARM1, PHIP, ARL3, DNAJA1,
TTLL3, MAP1A, CLASP2, NUDC, APC2, DYNC1I2, TUBB2A, IFT43, AAMP, SEPTIN1, ARL2, LYST, TUBB8, TUBA3C, DNM3, TUBB3, OPA1, CDCA8, ARHGEF2, NUAK1, TMEM250, MAP1B, CDK5RAP3, TPPP3, PTPN7,
GTSE1, KLHL22, HOXC8, OFD1, KIF13B, KIF5A, KIF19, DST, TOGARAM1, KATNA1, MZT2A, MAP7D3, SEPTIN5, KIF9, CENPV, KATNAL2, RBM39, CSNK1D, DYNC1H1, TUBAL3, KANK4, TUBB4B, MX1, TCP11L1, DISC1,
MAPRE1, KIF5B, MAPT, HYPK, TTLL8, KIF13A, DPYSL2, CLASP1, SHTN1, KIFC3, KIF20B, CDH26, SIRT2, TCP1, TUBA4A, FHDC1, TUBE1, SEPTIN4, OVGP1, TUBA1B, CKAP2, MAP6, SKA1, TUBB4A, MAP7D1,
DNM1, GAS2L3, DYNC2H1, MTUS2, LRRC25, CEP57, CTDP1, KIF14, KIF17, CAMSAP1, SPTAN1, ERCC2, KIF6, KIF2A, PYCARD, DBT, TEX35, IQCB1, BMERB1, NUMA1, TUBD1, EML3, TUBB1, KIF2B, SPICE1,
MAP6D1, TMEM9, CCT4, TBCC, ACTR1B, KIF27, KIF24, ADCY10, SEPTIN14, ZNF397, MAEA, HASPIN, KIFAP3, MAP7D2, CLIP1, MID2, ZNF415, RACGAP1, CBX3, MZT1, FBXO5, MAD2L2, CCT5, DRC4, KIF12,
PLK1, AURKA, CASP1, CIAO2B, TRIM54, ANXA11, ANAPC7, FGF13, TUBA3E, MAPRE2, NUDCD2, KATNB1, ATXN7, MTUS1, MATCAP1, PRKCI, TUBA3D, TEKT5, KIF3C, FAM161B, TBCE, CCSER2, KIF3A, LRPPRC, MID1IP1,
CCAR2, SEPTIN3, DTNBP1, CHAMP1, CDC42EP4, SOX9, KIF20A, SYNJ1, DCTN1, PRC1, KIFC2, MTA1, TRIM63, PIK3R4, NAV1, KIF3B, GABRG3, TUBA4B, SEPTIN10, THAP6, GTF2F2, KIF1C, KIF1B, CDK5, TUBB2B,
TUBA8, MZT2B, MAP3K11, AKT1, CDC42EP2, RGS14, RELL1, CENPE, AFG2A, IQGAP1, EML4, CCT8, PPP2CA, MEFV, TEKT3, AFG2B, SPATA7, SACK1D, RADIL, NDRG1, ANKFN1, TUBG2, SEPTIN8, KIFC1, CKAP2L,
DLG1, KIF2C, KIF16B, PCIF1, PINX1, JTB, SEPTIN9, DCUN1D5, TUBB8B, HDAC6, ARL6, POLB, CLTC, CSNK1A1, DCDC2, KIF21B, MAD1L1, CSPP1

Link: http://amigo.geneontology.org/amigo/term/GO:0015630
